Organism: Homo sapiens
Source: Harmonizome dataset HMDB Metabolites of Enzymes
Set type: metabolite
Association: protein-metabolite associations by manual literature curation
Measurement: association by literature curation

Genes (34):
- CPT1B (carnitine palmitoyltransferase 1B)
- CPT1A (carnitine palmitoyltransferase 1A)
- SLC27A1 (solute carrier family 27 member 1)
- APOB (apolipoprotein B)
- MTTP (microsomal triglyceride transfer protein)
- LIPE (lipase E, hormone sensitive type)
- PNLIPRP2 (pancreatic lipase related protein 2 (gene/pseudogene))
- APOA4 (apolipoprotein A4)
- MGLL (monoglyceride lipase)
- PNPLA4 (patatin like domain 4, phospholipase and triacylglycerol lipase)
- P4HB (prolyl 4-hydroxylase subunit beta)
- APOE (apolipoprotein E)
- CEL (carboxyl ester lipase)
- LIPG (lipase G, endothelial type)
- PLB1 (phospholipase B1)
- DGAT2 (diacylglycerol O-acyltransferase 2)
- LIPF (lipase F, gastric type)
- APOA1 (apolipoprotein A1)
- PNLIP (pancreatic lipase)
- PNLIPRP1 (pancreatic lipase related protein 1)
- PNPLA3 (patatin like domain 3, 1-acylglycerol-3-phosphate O-acyltransferase)
- CETP (cholesteryl ester transfer protein)
- LIPC (lipase C, hepatic type)
- CES1 (carboxylesterase 1)
- LPL (lipoprotein lipase)
- MOGAT1 (monoacylglycerol O-acyltransferase 1)
- APOC3 (apolipoprotein C3)
- MOGAT3 (monoacylglycerol O-acyltransferase 3)
- CD36 (CD36 molecule (CD36 blood group))
- LIPA (lipase A, lysosomal acid type)
- APOA5 (apolipoprotein A5)
- CPT2 (carnitine palmitoyltransferase 2)
- MOGAT2 (monoacylglycerol O-acyltransferase 2)
- DGAT1 (diacylglycerol O-acyltransferase 1)

Gene set: TG(18:2(9Z,12Z)/20:2n6/22:5(4Z,7Z,10Z,13Z,16Z))
Link: http://www.hmdb.ca/metabolites/HMDB52658
